GO term: axon target recognition
Species: Gallus gallus
Database: Gene Ontology annotations
Description: The process in which an axon recognizes and binds to a set of cells with which it may form stable connections.
Identifier: GO:0007412
Parent terms: is a cell communication; part of axonogenesis
Aspect: biological process
Evidence codes: IEA electronic annotation

Genes annotated directly (1):
- FOXB1 (forkhead box B1): involved in, IEA
